# endometrial cancer

Organism: Danio rerio
Source: Alliance of Genome Resources disease annotations
Evidence codes: IEA electronic annotation

A uterine cancer that is located in tissues lining the uterus.

Associated genes (104):
- errfi1a (ERBB receptor feedback inhibitor 1a): implicated via orthology, IEA based on Errfi1 (Mmu)
- cdh1 (cadherin 1, type 1, E-cadherin (epithelial)): implicated via orthology, IEA based on CDH1 (Hsa)
- tp53 (tumor protein p53): implicated via orthology, IEA based on Trp53 (Mmu)
- ugt1b4 (UDP glucuronosyltransferase 1 family, polypeptide B4): implicated via orthology, IEA based on UGT1A1 (Hsa)
- socs2 (suppressor of cytokine signaling 2): implicated via orthology, IEA based on SOCS2 (Hsa)
- fgf2 (fibroblast growth factor 2): marker via orthology, IEA based on FGF2 (Hsa)
- smad2 (SMAD family member 2): marker via orthology, IEA based on SMAD2 (Hsa)
- notch1b (notch receptor 1b): marker via orthology, IEA based on NOTCH1 (Hsa)
- si:ch211-226m16.2 (si:ch211-226m16.2): marker via orthology, IEA based on CHI3L1 (Hsa)
- smad3a (SMAD family member 3a): marker via orthology, IEA based on SMAD3 (Hsa)
- dre-mir-21-1 (microRNA 21-1): marker via orthology, IEA based on MIR21 (Hsa)
- sult1st9 (sulfotransferase family 1, cytosolic sulfotransferase 9): implicated via orthology, IEA based on SULT1E1 (Hsa)
- sult1st1 (sulfotransferase family 1, cytosolic sulfotransferase 1): implicated via orthology, IEA based on SULT1E1 (Hsa)
- rad21b (RAD21 cohesin complex component b): implicated via orthology, IEA based on RAD21 (Hsa)
- akt2 (AKT serine/threonine kinase 2): implicated via orthology, IEA based on AKT2 (Hsa)
- ptenb (phosphatase and tensin homolog B): implicated via orthology, IEA based on Pten (Mmu)
- si:busm1-sl7.7 (si:busm1-sl7.7): marker via orthology, IEA based on HTRA2 (Hsa)
- jak1 (Janus kinase 1): implicated via orthology, IEA based on JAK1 (Hsa)
- timp4.3 (TIMP metallopeptidase inhibitor 4, tandem duplicate 3): marker via orthology, IEA based on TIMP4 (Hsa)
- bada (BCL2 associated agonist of cell death a): implicated via orthology, IEA based on BAD (Hsa)
- cyp1a (cytochrome P450, family 1, subfamily A): implicated via orthology, IEA based on CYP1A1 (Hsa), CYP1A2 (Hsa)
- ugt1b5 (UDP glucuronosyltransferase 1 family, polypeptide B5): implicated via orthology, IEA based on UGT1A1 (Hsa)
- ugt1b2 (UDP glucuronosyltransferase 1 family, polypeptide B2): implicated via orthology, IEA based on UGT1A1 (Hsa)
- mcph1 (microcephalin 1): implicated via orthology, IEA based on MCPH1 (Hsa)
- pgm1 (phosphoglucomutase 1): implicated via orthology, IEA based on PGM1 (Hsa)
- htra2-7 (HtrA serine peptidase 2-7): marker via orthology, IEA based on HTRA2 (Hsa)
- atr (ATR checkpoint kinase): implicated via orthology, IEA based on MEC1 (Sce)
- si:dkey-10b15.8 (si:dkey-10b15.8): marker via orthology, IEA based on HTRA2 (Hsa)
- cd59b (CD59 molecule (CD59 blood group) b): marker via orthology, IEA based on CD59 (Hsa)
- apex1 (apurinic/apyrimidinic endodeoxyribonuclease 1): implicated via orthology, IEA based on APEX1 (Hsa)
- atm (ATM serine/threonine kinase): implicated via orthology, IEA based on ATM (Hsa)
- cyp19a1a (cytochrome P450 family 19 subfamily A member 1a): implicated via orthology, IEA based on CYP19A1 (Hsa)
- mcm4 (minichromosome maintenance complex component 4): implicated via orthology, IEA based on MCM4 (Sce)
- ugt1a4 (UDP glucuronosyltransferase 1 family, polypeptide A4): implicated via orthology, IEA based on UGT1A1 (Hsa)
- pik3r1 (phosphoinositide-3-kinase, regulatory subunit 1 (alpha)): implicated via orthology, IEA based on PIK3R1 (Hsa)
- mre11a (MRE11 homolog A, double strand break repair nuclease): implicated via orthology, IEA based on MRE11 (Hsa)
- dre-mir-21-2 (microRNA 21-2): marker via orthology, IEA based on MIR21 (Hsa)
- ugt1b1 (UDP glucuronosyltransferase 1 family, polypeptide B1): implicated via orthology, IEA based on UGT1A1 (Hsa)
- pold1 (polymerase (DNA directed), delta 1, catalytic subunit): implicated via orthology, IEA based on POL3 (Sce)
- fgf1a (fibroblast growth factor 1a): marker via orthology, IEA based on FGF1 (Hsa)
- badb (BCL2 associated agonist of cell death b): implicated via orthology, IEA based on BAD (Hsa)
- timp4.1 (TIMP metallopeptidase inhibitor 4, tandem duplicate 1): marker via orthology, IEA based on TIMP4 (Hsa)
- htra2-4 (HtrA serine peptidase 2-4): marker via orthology, IEA based on HTRA2 (Hsa)
- shbg (sex hormone-binding globulin): implicated via orthology, IEA based on SHBG (Hsa)
- tnfrsf1a (tumor necrosis factor receptor superfamily, member 1a): marker via orthology, IEA based on TNFRSF1A (Hsa)
- bag1 (BAG cochaperone 1): marker via orthology, IEA based on BAG1 (Hsa)
- htra2-3 (HtrA serine peptidase 2-3): marker via orthology, IEA based on HTRA2 (Hsa)
- sult1st2 (sulfotransferase family 1, cytosolic sulfotransferase 2): implicated via orthology, IEA based on SULT1E1 (Hsa)
- htra2-10 (HtrA serine peptidase 2-10): marker via orthology, IEA based on HTRA2 (Hsa)
- adrb3a (adrenoceptor beta 3a): implicated via orthology, IEA based on ADRB3 (Hsa)
- runx1 (RUNX family transcription factor 1): marker via orthology, IEA based on RUNX1 (Hsa)
- wt1a (WT1 transcription factor a): marker via orthology, IEA based on WT1 (Hsa)
- timp4.2 (TIMP metallopeptidase inhibitor 4, tandem duplicate 2): marker via orthology, IEA based on TIMP4 (Hsa)
- smad3b (SMAD family member 3b): marker via orthology, IEA based on SMAD3 (Hsa)
- tnfa (tumor necrosis factor a (TNF superfamily, member 2)): implicated via orthology, IEA based on LTA (Hsa)
- spag9a (sperm associated antigen 9a): marker via orthology, IEA based on SPAG9 (Hsa)
- notch1a (notch receptor 1a): marker via orthology, IEA based on NOTCH1 (Hsa)
- bcl2l1 (BCL2 like 1): marker via orthology, IEA based on BCL2L1 (Hsa)
- cdc25b (cell division cycle 25B): marker via orthology, IEA based on CDC25B (Hsa)
- hoxb13a (homeobox B13a): marker via orthology, IEA based on HOXB13 (Hsa)
- tnfb (tumor necrosis factor b (TNF superfamily, member 2)): implicated via orthology, IEA based on LTA (Hsa)
- mlh3 (mutL homolog 3 (E. coli)): implicated via orthology, IEA based on MLH3 (Hsa)
- htra2-14 (HtrA serine peptidase 2-14): marker via orthology, IEA based on HTRA2 (Hsa)
- cd59a (CD59 molecule (CD59 blood group) a): marker via orthology, IEA based on CD59 (Hsa)
- msh6 (mutS homolog 6 (E. coli)): implicated via orthology, IEA based on MSH6 (Hsa)
- cd9b (CD9 molecule b): marker via orthology, IEA based on CD9 (Hsa)
- msh3 (mutS homolog 3 (E. coli)): implicated via orthology, IEA based on MSH3 (Hsa)
- rnasel2 (ribonuclease like 2): marker via orthology, IEA based on ANG (Hsa)
- ghrh (growth hormone releasing hormone): marker via orthology, IEA based on GHRH (Hsa)
- apc (APC regulator of WNT signaling pathway): implicated via orthology, IEA based on APC (Hsa)
- ar (androgen receptor): implicated via orthology, IEA based on AR (Hsa)
- wt1b (WT1 transcription factor b): marker via orthology, IEA based on WT1 (Hsa)
- jupa (junction plakoglobin a): marker via orthology, IEA based on JUP (Hsa)
- spag9b (sperm associated antigen 9b): marker via orthology, IEA based on SPAG9 (Hsa)
- ugt1a5 (UDP glucuronosyltransferase 1 family, polypeptide A5): implicated via orthology, IEA based on UGT1A1 (Hsa)
- pole (polymerase (DNA directed), epsilon): implicated via orthology, IEA based on POLE (Hsa)
- rnasel3 (ribonuclease like 3): marker via orthology, IEA based on ANG (Hsa)
- pik3cd (phosphatidylinositol-4,5-bisphosphate 3-kinase, catalytic subunit delta): implicated via orthology, IEA based on PIK3CD (Hsa)
- jupb (junction plakoglobin b): marker via orthology, IEA based on JUP (Hsa)
- si:dkey-30c15.12 (si:dkey-30c15.12): implicated via orthology, IEA based on CDH1 (Hsa)
- lta (lymphotoxin alpha (TNF superfamily, member 1)): implicated via orthology, IEA based on LTA (Hsa)
- ly97.2 (lymphocyte antigen 97, tandem duplicate 2): marker via orthology, IEA based on CD59 (Hsa)
- fgf1b (fibroblast growth factor 1b): marker via orthology, IEA based on FGF1 (Hsa)
- ugt1b7 (UDP glucuronosyltransferase 1 family, polypeptide B7): implicated via orthology, IEA based on UGT1A1 (Hsa)
- comta (catechol-O-methyltransferase a): implicated via orthology, IEA based on COMT (Hsa)
- cd9a (CD9 molecule a): marker via orthology, IEA based on CD9 (Hsa)
- rad21a (RAD21 cohesin complex component a): implicated via orthology, IEA based on RAD21 (Hsa)
- htra2-6 (HtrA serine peptidase 2-6): marker via orthology, IEA based on HTRA2 (Hsa)
- egf (epidermal growth factor): implicated via orthology, IEA based on EGF (Hsa)
- brca2 (BRCA2 DNA repair associated): implicated via orthology, IEA based on BRCA2 (Hsa)
- smad7 (SMAD family member 7): marker via orthology, IEA based on SMAD7 (Hsa)
- pik3cb (phosphatidylinositol-4,5-bisphosphate 3-kinase, catalytic subunit beta): marker via orthology, IEA based on PIK3CB (Hsa)
- ugt1a7 (UDP glucuronosyltransferase 1 family, polypeptide A7): implicated via orthology, IEA based on UGT1A1 (Hsa)
- stk11 (serine/threonine kinase 11): implicated via orthology, IEA based on Stk11 (Mmu) | marker via orthology, IEA based on STK11 (Hsa)
- sult1st3 (sulfotransferase family 1, cytosolic sulfotransferase 3): implicated via orthology, IEA based on SULT1E1 (Hsa)
- il10 (interleukin 10): marker via orthology, IEA based on IL10 (Hsa)
- tymp (thymidine phosphorylase): marker via orthology, IEA based on TYMP (Hsa)
- cyp19a1b (cytochrome P450 family 19 subfamily A member 1b): implicated via orthology, IEA based on CYP19A1 (Hsa)
- ptena (phosphatase and tensin homolog A): implicated via orthology, IEA based on Pten (Mmu)
- tnfrsf1b (tumor necrosis factor receptor superfamily, member 1B): marker via orthology, IEA based on TNFRSF1B (Hsa)
- adrb3b (adrenoceptor beta 3b): implicated via orthology, IEA based on ADRB3 (Hsa)
- sult1st4 (sulfotransferase family 1, cytosolic sulfotransferase 4): implicated via orthology, IEA based on SULT1A1 (Hsa)
- ugt1b3 (UDP glucuronosyltransferase 1 family, polypeptide B3): implicated via orthology, IEA based on UGT1A1 (Hsa)
- comtb (catechol-O-methyltransferase b): implicated via orthology, IEA based on COMT (Hsa)

Further genes annotated to more specific terms (126):
- angpt1 (angiopoietin 1)
- angpt2a (angiopoietin 2a)
- angpt2b (angiopoietin 2b)
- areg (amphiregulin)
- arid1aa (AT-rich interaction domain 1Aa)
- arid1ab (AT-rich interaction domain 1Ab)
- atp7b (ATPase copper transporting beta)
- aurka (aurora kinase A)
- aurkb (aurora kinase B)
- axin2 (axin 2 (conductin, axil))
- bet1l (Bet1 golgi vesicular membrane trafficking protein like)
- birc5a (baculoviral IAP repeat containing 5a)
- birc5b (baculoviral IAP repeat containing 5b)
- bmp4 (bone morphogenetic protein 4)
- braf (B-Raf proto-oncogene, serine/threonine kinase)
- bsg (basigin)
- ca9 (carbonic anhydrase 9)
- ccnb1 (cyclin B1)
- ccne1 (cyclin E1)
- cd82a (CD82 molecule a)
- cd82b (CD82 molecule b)
- cdh13 (cadherin 13, H-cadherin (heart))
- cdk2 (cyclin dependent kinase 2)
- cdkn1ba (cyclin dependent kinase inhibitor 1Ba)
- cdkn1bb (cyclin dependent kinase inhibitor 1Bb)
- cga (glycoprotein hormones, alpha polypeptide)
- chek2 (checkpoint kinase 2)
- ctnnb1 (catenin beta 1)
- ctnnb2 (catenin, beta 2)
- daxx (death domain associated protein)
- dnmt1 (DNA methyltransferase 1)
- dnmt3ba (DNA methyltransferase 3 beta, duplicate a)
- dnmt3bb.1 (DNA methyltransferase 3 beta, tandem duplicate b.1)
- dnmt3bb.2 (DNA methyltransferase 3 beta, tandem duplicate b.2)
- dnmt3bb.3 (DNA methyltransferase beta, tandem duplicate b.3)
- dre-mir-152 (microRNA 152)
- ebag9 (estrogen receptor binding site associated antigen 9)
- eftud2 (elongation factor Tu GTP binding domain containing 2)
- egfra (epidermal growth factor receptor a (erythroblastic leukemia viral (v-erb-b) oncogene homolog, avian))
- egfrb (epidermal growth factor receptor b (erythroblastic leukemia viral (v-erb-b) oncogene homolog, avian))
- eno2 (enolase 2)
- erap1a (endoplasmic reticulum aminopeptidase 1a)
- erap1b (endoplasmic reticulum aminopeptidase 1b)
- erbb2 (erb-b2 receptor tyrosine kinase 2)
- erbb3a (erb-b2 receptor tyrosine kinase 3a)
- erbb3b (erb-b2 receptor tyrosine kinase 3b)
- erbb4a (erb-b2 receptor tyrosine kinase 4a)
- erbb4b (erb-b2 receptor tyrosine kinase 4b)
- esr1 (estrogen receptor 1)
- fgf7 (fibroblast growth factor 7)
- fgfr2 (fibroblast growth factor receptor 2)
- foxo3a (forkhead box O3A)
- foxo3b (forkhead box O3b)
- gpx3 (glutathione peroxidase 3)
- grb2a (growth factor receptor bound protein 2a)
- grb2b (growth factor receptor bound protein 2b)
- gsk3ba (glycogen synthase kinase 3 beta, genome duplicate a)
- gsk3bb (glycogen synthase kinase 3 beta, genome duplicate b)
- hdac3 (histone deacetylase 3)
- hrasa (HRas proto-oncogene, GTPase a)
- hrasb (HRas proto-oncogene, GTPase b)
- igfbp3 (insulin like growth factor binding protein 3)
- im:7151449 (im:7151449)
- inha (inhibin subunit alpha)
- inhbaa (inhibin subunit beta Aa)
- inhbab (inhibin subunit beta Ab)
- irf1b (interferon regulatory factor 1b)
- jun (Jun proto-oncogene, AP-1 transcription factor subunit)
- kdr (kinase insert domain receptor (a type III receptor tyrosine kinase))
- kiss1 (KiSS-1 metastasis suppressor)
- kita (KIT proto-oncogene, receptor tyrosine kinase a)
- kitb (KIT proto-oncogene, receptor tyrosine kinase b)
- kras (KRas proto-oncogene, GTPase)
- lnpep (leucyl and cystinyl aminopeptidase)
- mapk1 (mitogen-activated protein kinase 1)
- mapk3 (mitogen-activated protein kinase 3)
- mlh1 (mutL homolog 1, colon cancer, nonpolyposis type 2 (E. coli))
- mmp2 (matrix metallopeptidase 2)
- mmp9 (matrix metallopeptidase 9)
- msh2 (mutS homolog 2 (E. coli))
- ncoa1 (nuclear receptor coactivator 1)
- ncor2 (nuclear receptor corepressor 2)
- nkx2-1 (NK2 homeobox 1)
- nlrc11 (NLR family, CARD domain containing 11)
- nlrc8 (NLR family CARD domain containing 8)
- nlrc9 (NLR family CARD domain containing 9)
- pdcd10a (programmed cell death 10a)
- pdcd10b (programmed cell death 10b)
- pdgfra (platelet-derived growth factor receptor, alpha polypeptide)
- pdgfrb (platelet-derived growth factor receptor, beta polypeptide)
- prkcaa (protein kinase C, alpha, a)
- prkcab (protein kinase C, alpha, b)
- ptges (prostaglandin E synthase)
- ptgs1 (prostaglandin-endoperoxide synthase 1)
- ptk2aa (protein tyrosine kinase 2aa)
- ptk2ab (protein tyrosine kinase 2ab)
- rassf1 (Ras association domain family member 1)
- rca2.1 (regulator of complement activation group 2 gene 1)
- rca2.2 (regulator of complement activation group 2 gene 2)
- rrm2 (ribonucleotide reductase M2 polypeptide)
- runx3 (RUNX family transcription factor 3)
- si:ch211-181d7.1 (si:ch211-181d7.1)
- si:ch211-181d7.2 (si:ch211-181d7.2)
- si:ch211-196h16.5 (si:ch211-196h16.5)
- si:ch73-217n20.1 (si:ch73-217n20.1)
- si:ch73-383l1.1 (si:ch73-383l1.1)
- si:dkey-121n8.7 (si:dkey-121n8.7)
- smad4a (SMAD family member 4a)
- smad4b (SMAD family member 4b)
- sparc (secreted protein, acidic, cysteine-rich (osteonectin))
- spp1 (secreted phosphoprotein 1)
- st14a (ST14 transmembrane serine protease matriptase a)
- st14b (ST14 transmembrane serine protease matriptase b)
- tgfbr3 (transforming growth factor, beta receptor III)
- timp2a (TIMP metallopeptidase inhibitor 2a)
- timp2b (TIMP metallopeptidase inhibitor 2b)
- top6bl (TOP6B like initiator of meiotic double strand breaks)
- tsg101a (tumor susceptibility 101a)
- tsg101b (tumor susceptibility 101b)
- wif1 (wnt inhibitory factor 1)
- wnt2 (wingless-type MMTV integration site family member 2)
- wnt4 (wingless-type MMTV integration site family, member 4)
- wnt4b (wingless-type MMTV integration site family, member 4b)
- wnt5a (wingless-type MMTV integration site family, member 5a)
- ywhaqa (tyrosine 3-monooxygenase/tryptophan 5-monooxygenase activation protein, theta polypeptide a)
- ywhaqb (tyrosine 3-monooxygenase/tryptophan 5-monooxygenase activation protein, theta polypeptide b)

Identifier: DOID:1380
Synonyms: cancer of endometrium; cancer of the endometrium; endometrial Ca; endometrial cancers; endometrium cancer; endometrium cancers
Parent terms: is a endometriosis; is a uterine cancer; is a Endometrial Neoplasms
Child terms with annotated genes: endometrial carcinoma (124); gestational trophoblastic neoplasm (14); endometrial stromal tumor (2)
